ferric iron binding
Xenopus tropicalis, Gene Ontology annotations

Binding to a ferric iron ion, Fe(III).

Identifier: GO:0008199
Parent terms: is a iron ion binding
Aspect: molecular function
Evidence codes: IBA biological aspect of ancestor; IEA electronic annotation

Genes annotated directly (1):
- acp5 (acid phosphatase 5, tartrate resistant): enables, IBA

Genes annotated directly: enables, IEA; IBA (6):
- MGC75752 (uncharacterized protein MGC75752)
- MGC79725 (MGC79725 protein)
- fthi (ferritin heavy chain 1)
- MGC76132 (Ferritin, lower subunit (Ferritin L))
- fth1 (ferritin, heavy polypeptide 1, gene 1)
- fxn (frataxin)
